# PMC2964046__F1

Organism: Homo sapiens
Source: Harmonizome dataset PFOCR Pathway Figure Associations 2023
Set type: pathway

Currently-known relationships among genes analyzed based on manually curated examination of the published literature within the Ingenuity Pathway Analysis® Knowledge Base (Pathway Figure Optical Character Recognition, )

Genes (48):
SLC2A1, TGFB1, LTF, DGAT2, CD36, PIGT, CTSC, PPARG, S100A10, FSTL3, FADS1, IGFBP3, THRSP, CSN3, TGFBR1, MMP2, INSIG1, AKT1, SREBF2, SCAP, FABP3, GPX1, LYZ, ACSL1, BTN1A1,
SAT1, SOD2, ABCG2, CSNK2A2, CSN2, CAPNS1, LALBA, TNF, MUC1, MYC, SCD, C3, ACACA, MTOR, IGFBP5, EEF1A1, FASN, DGAT1, JAG1, XDH, PLIN2, F2R, ACLY

Study: PMC2964046
Link: https://pfocr.wikipathways.org/figures/PMC2964046__F1.html
